Organism: Homo sapiens
Source: Harmonizome dataset InterPro Predicted Protein Domain Annotations
Set type: protein domain
Association: protein-protein domain associations by sequence similarity to domain signatures
Measurement: association by computational motif search

Genes (15):
ANKIB1 ARIH1 ARIH2 CUL9 FBXO43 PRKN RBCK1 RNF14 RNF144A RNF144B RNF19A RNF19B RNF216 RNF217 RNF31

Gene list: Zinc finger, C6HC-type
Link: https://www.ebi.ac.uk/interpro/entry/IPR002867
